Organism: Homo sapiens
Source: miEAA, GO Annotations indirect mature

microRNAs (5):
- hsa-miR-106a-5p
- hsa-miR-17-5p
- hsa-miR-222-3p
- hsa-miR-31-3p
- hsa-miR-760

microRNA set: succinate dehydrogenase activity (GO:0000104)
